Organism: Homo sapiens
Source: miEAA, miRTarBase mature

microRNAs (6):
hsa-miR-216b-3p, hsa-miR-4426, hsa-miR-4647, hsa-miR-4662b, hsa-miR-4712-3p, hsa-miR-6814-5p

microRNA set: KRT78
